Organism: Homo sapiens
Source: miEAA, miRTarBase mature

microRNAs (15):
hsa-miR-2467-3p, hsa-miR-6129, hsa-miR-6879-3p, hsa-miR-1973, hsa-miR-4632-5p, hsa-miR-6127, hsa-miR-6760-5p, hsa-miR-4510, hsa-miR-6130, hsa-miR-7843-5p, hsa-miR-4436b-3p, hsa-miR-6735-5p, hsa-miR-6873-5p, hsa-miR-6133, hsa-miR-6879-5p

microRNA set: ALS2CL
